GO term: RNA uridylyltransferase activity
Species: Gallus gallus
Database: Gene Ontology annotations
Description: Catalysis of the reaction: UTP + RNA(n) = diphosphate + RNA(n+1).
Identifier: GO:0050265
Synonyms: poly(U) polymerase activity; polynucleotide uridylyltransferase activity; UTP:RNA uridylyltransferase activity
Parent terms: is a uridylyltransferase activity; is a catalytic activity, acting on RNA
Aspect: molecular function
Evidence codes: IBA biological aspect of ancestor; IEA electronic annotation

Genes annotated directly (2):
- ZCCHC6 (zinc finger CCHC-type containing 6): enables, IEA; IBA
- ZCCHC11 (zinc finger CCHC-type containing 11): enables, IBA; IEA
